base-excision repair, AP site formation
Candidozyma auris, Gene Ontology annotations

The formation of an AP site, a deoxyribose sugar with a missing base, by DNA glycosylase which recognizes an altered base in DNA and catalyzes its hydrolytic removal. This sugar phosphate is the substrate recognized by the AP endonuclease, which cuts the DNA phosphodiester backbone at the 5' side of the altered site to leave a gap which is subsequently repaired.

Identifier: GO:0006285
Parent terms: is a DNA metabolic process; part of base-excision repair
Aspect: biological process
Evidence codes: IEA electronic annotation

Genes annotated directly (1):
- B9J08_002385: acts upstream of or within, IEA
